immunoglobulin transcytosis in epithelial cells mediated by polymeric immunoglobulin receptor
Mus musculus, Gene Ontology annotations

The process of transporting polymeric IgA and polymeric IgM immunoglobulin, via transcytosis mediated by the polymeric immunoglobulin receptor (pIgR), from the basolateral surface to apical surface of an epithelial cell. At the apical surface the immunoglobulin binding portion of the pIgRis cleaved and remains bound to the transported immunoglobulin as secretory component (SC). The same process is used for the transport and excretion of IgA immune complexes to the luminal surface of the mucosa.

Identifier: GO:0002415
Synonyms: antibody transcytosis mediated by pIgR; immunoglobulin transcytosis mediated by pIgR
Parent terms: is a immunoglobulin transcytosis in epithelial cells; part of mucosal immune response
Aspect: biological process
Evidence codes: IBA biological aspect of ancestor; IEA electronic annotation; IMP mutant phenotype; ISO sequence orthology; ISS sequence or structural similarity

Genes annotated directly (2):
- Pigr (polymeric immunoglobulin receptor): involved in, ISS; IBA; IEA; ISO
- Rab17 (RAB17, member RAS oncogene family): involved in, IMP PMID:9624171
